Gene list: hsa-miR-3164
Species: Homo sapiens
Database: Harmonizome dataset TargetScan Predicted Conserved microRNA Targets
Link: http://www.targetscan.org/cgi-bin/targetscan/vert_70/targetscan.cgi?mirg=hsa-miR-3164
Set type: microRNA
Association: target gene-microRNA associations predicted using conserved miRNA seed sequences
Measurement: association by computational motif search

Genes (246):
SPAG6, PCBD2, MEIS2, OSBP, NOC2L, CYP2R1, DGKE, ST6GAL2, INA, P2RX2, HDAC5, PUM2, ITGB8, INPP5A, NFX1, ZKSCAN1, STK40, CHTF18, BCL2, KLHL14, LINC02874, PPP1R8, MYO5B, XKR6, RUNX1T1,
ARHGEF33, RAB21, MTRF1, EFNB2, VCAN, ZNF26, HECTD4, CCDC178, MINDY2, MPDZ, SLAMF8, RBMS2, SLC38A1, RAB5C, CLCN4, RABEP1, NDC1, CIPC, HYAL3, SLC17A7, ACTN2, MIA3, SCN1A, CPEB1, FNBP4,
GOLPH3, DCK, GIMAP8, FOXP3, KLHL6, KDM2A, YTHDC1, MBTPS1, SLC2A4, ATP1B1, HOXC9, HSF5, ARK2N, BCL9L, RTP1, NYNRIN, ANKRD6, SEPTIN7, OR51E2, PLEKHH1, KPNA3, RBM22, DDAH1, SULF2, KDM6A,
SUPT7L, CAND1, SORL1, TMEM26, KHSRP, GSG1, STAT5B, SMARCC2, PARD3B, MAGI2, VTI1A, ARHGEF37, MAP1B, ASXL2, DDX3X, RALGAPA2, TMOD1, LMO4, TCF4, TTPAL, NIPAL3, KANK2, SPOCK1, PLEKHG7, SRRM4,
USP13, UBE2QL1, CPSF6, ARMC8, PPP1R7, CCNE2, STXBP1, SLC30A4, ZDHHC7, EGR3, BICRA, ZKSCAN8P1, EBF3, TMEM248, PTPDC1, TRPM7, PAX8, RAD51, ADAMTS17, CNKSR2, WWOX, AQP1, DIO2, CDS2, FAM168B,
MDGA1, TMEM260, ARX, DCBLD2, CPSF7, USP12, UBXN7, ITGA6, IRAK1, MTX3, AMER2, SFMBT1, MID1, CD44, FOXJ3, ZCCHC2, TXNRD1, LIN28A, CYB561D1, DOLPP1, TRIQK, ARL3, MGA, EPN3, ANGPTL4,
TIA1, TMEM229B, PYGO2, SCD, ACOX1, DLGAP4, FAM120C, ZNF618, SYT11, IKZF2, TGFBR3, CBFA2T2, MAT2A, CBFB, KCNJ13, ZNF219, IPO9, FOXO4, PSD3, NFIA, CPEB4, SIK2, CISD1, PHF8, CNNM1,
TRAPPC10, ENAH, FBXO33, LDLRAD3, IRF6, ANKS6, RANBP10, CHL1, SPTLC2, SASH1, DACH1, FRMPD4, XIAP, SRSF1, HHLA1, MBNL3, KRAS, TREML2, MMP2, PHLPP2, TMLHE, ADAMTS5, GABBR2, TMEM184A, HIPK2,
RAB15, SEC62, PALM2AKAP2, WNK1, UBN2, CREB1, DTWD2, EAF1, ATP2B2, SPATS2L, TMEM184B, PURB, PTCH1, RHOQ, INKA2, UHMK1, RAD50, KCMF1, APBB2, ATXN3, CAPN6, VPS53, GRIK3, GNG12, LPP,
HGSNAT, THRB, AFG2A, PAIP2B, SOS1, ARPP19, CHIC1, ST8SIA4, GATC, CYTH3, PXMP4, CSMD2, MTHFR, ZDHHC21, DNAJC18, NAPEPLD, ADCY1, CBX5, IGF1, NFAT5, SH3TC2
